# Ependymoma

Organism: Homo sapiens
Source: Enrichr library GeDiPNet 2023
Set type: genes associated with a disease
Resource: http://gedipnet.bicnirrh.res.in/

Genes (21):
EPHB2, RTBDN, APC, GDNF, SETBP1, TP53, IDH1, ZFTA, NF2, PMS2, TSC1, ZNF668, TSC2, MSH6, BCL7C, ERBB2, IFNG, MLH1, MSH2, RAB3A, RELA
